RHOXF1 (Rhox homeobox family member 1)
Homo sapiens, ChEA3 tissue library, muscle

Content: genes co-expressed with the factor in samples of this tissue

Co-expressed genes (300):
CTD-2027G2.1 RP3-477M7.5 RP5-1033K19.2 RPS29P13 RPS3AP39 SLC25A51P1 RP11-234P3.4 RP11-188I24.1 TXNDC8 MRPS18CP4 S100A7 RPL12P36 OR10T1P RPS17P8 RP11-430C1.2 RP11-585K6.2 TH RPL37P4 MT1CP RP11-393K12.4 RP11-178A10.3 TP53TG3 FTLP4 TIMM17BP1 AC108059.2
LL0XNC01-116E7.5 ANAPC10P1 LYG1 RPS26P3 RPS29P12 MT1XP1 KLF2P2 EIF1B AC092651.1 RP11-356M17.1 RP11-690C23.3 RPS4XP4 RPL14P5 RP11-136I13.1 GARS1P1 HSPE1P16 SUPV3L1 RP11-72B4.2 RP11-3K24.1 RP11-106D4.3 RP11-536C10.19 RPS3AP40 RP11-283C24.2 DDIT3 EIF3KP2
PPIAP7 SPINK1 AC011753.6 RP11-268I9.4 ASNSP1 DNAJC19P1 RP11-326E7.1 UBA52P5 RP11-168A11.4 RP11-77I22.4 SPCS2P4 MRPL30P1 RP11-60E8.3 RP11-91P24.1 SRRM1 RP11-129H15.1 SNRPCP2 TMEM31 NIFKP8 RP11-302B13.1 RP11-157D18.2 CTD-2517O10.5 MTCO1P14 RP11-589C21.1 RP11-166B14.1
RPS6P21 CDC27P2 RAB39B RP11-366M4.2 RAB33A NACAP2 CCDC174 RPS14 CTA-313A17.3 RPL12P40 RP11-69L16.3 PRR36 CTB-55P19.1 TGDS CLEC4A TPT1P1 GALM TMEM74B RPL37P23 RP11-244N20.7 RP11-632K20.8 RPL26P31 RP11-344P13.3 DCST2 RP11-191L9.5
RP11-569G9.7 CCNB1IP1 RPAIN SELENOK RPL21P116 TBP RP11-324J13.1 C1orf35 RP11-249C24.12 MT1HL1 PABPC1P3 RPL6P7 RP11-398J16.1 RP11-555K12.2 RP11-488I4.2 RNF113A CTD-3193K9.1 YJEFN3 RP11-339A7.1 RPL30P11 THYN1 KRTCAP2 RPL36P16 EIF1P2 RP11-77P16.1
OR2H2 PI4KAP1 RPL21P13 RPS20P1 RP11-520H14.1 BNIP1 EXOSC8 RPL21P109 HMGB2 RPS23 TRAPPC2B RPSAP59 EIF1P5 RP11-1036F1.1 APOOP4 RPL21P43 EAF2 RP1-6P5.2 HINT1P1 RPL18AP8 RPP21 NANOGNBP3 FRG1GP AC093106.6 PDCD5P1
PCDHA13 ACOT13 RP5-891H21.5 RPL9P28 CTD-2410N18.1 GABBR1 C19orf73 CASP5 RP11-436J20.1 TERF1P1 RP11-6C10.1 GCHFR CSNK2B RP11-122G18.7 FAM162A ERICH2 DYNLT1 ZRSR2 TIMM9 RP11-151H2.3 RP11-889L3.4 CRACR2B GMPSP1 RPL6P30 CUTA
SEM1P1 CDRT4 AC002398.9 CASP9 CTH DOC2GP RP11-318K12.3 KCNIP2 AC093716.1 RPS18 CAMSAP3 IQCB1 TXNP5 RP13-401N8.3 MRPL21 SNRPGP8 LPCAT4 CHKA RPL12P43 RP11-399N22.3 RP11-448N11.2 RPS27P23 NPM1P51 NR2C2AP TEX30
RPL34 DPH7 SPACA7 RPSAP24 HID1 CTD-2544L4.1 MAPK4 PTRH2 GS1-531I17.3 SPAG8 CFDP1 CREB3L4 NPFFR2 METTL5 RP1-199H16.6 RP11-465N4.2 DNAJC5G RPL23AP39 RP3-399J4.2 ATF4P1 ATF4P2 TMEM216 TUBB4AP1 RP11-316E14.2 BEX2
CIRSR RP11-272G22.3 RPL41 OSER1 GGA2 SNW1 ADAM11 AC068831.11 AC009414.1 RP5-849H19.2 TRMT112 NPRL2 ATP5MGP7 DRAM2 MPHOSPH8 MRPL32 RPL34P1 RP11-667M19.1 ATP5MC1P3 RPL26P34 TMEM106C NACAP7 GPATCH11P1 LRSAM1 RPL37P25
HMGB3P6 BMS1P9 RP11-215A21.2 NACA LMTK3 POLR1D SLC25A5 RPL6 MGST3 RPL36 BANF1P4 RP13-228J13.5 AC019129.1 RPL37AP8 CMTM8 AC007383.6 PTENP1 CTC-505O3.1 RPS6 RPL36P2 CTD-2510F5.6 AKAP8L EFNB3 ATP1B2 DUTP8
PLCB2 CFAP77 SAT2 RP4-799P18.5 RPL3P5 RPL6P27 RP11-545M17.2 RPS13 RPL21P132 RPS19 RNASEK RPS27 SMIM10L2A RPS23P9 RPLP1 RP11-331H2.3 CASKIN1 AC002075.4 PNKD B4GALT3 MIS12 RP11-352E6.2 AC007390.4 AC098828.3 DLG3
